Compound: CIS-PERMETHRIN
Species: Homo sapiens
Database: DSigDB
Evidence: approved drug, PubChem bioassay activity

Targets (1):
- CES1 (carboxylesterase 1): Km 23.8 uM
